Organism: Homo sapiens
Source: ChEA3 tissue library, pancreas
Content: genes co-expressed with the factor in samples of this tissue

Co-expressed genes (300):
ZNF726, MATCAP2, ZNF140, ZNF354C, ZNF197, MIER3, RPRD1A, RP11-411B10.4, ZNF322, ZNF816-ZNF321P, RP11-152F13.10, BBS7, VWC2L, TRAPPC11, SLC39A12, ZNF572, RP11-1365D11.1, NPM1P47, SMAD5, FBXO38, AC004159.1, CCDC169-SOHLH2, PTAR1, TRIM23, ATAD1,
BRAFP1, PANK3, FAM8A1, TRAFD1, ATF4P3, TNNI3K, RP11-731C17.1, KLHL9, RPL23AP93, YBX1P5, UBE2CP2, RCBTB1, RPL30P6, KAT14, CLUL1, RP11-472G23.3, ZNF329, YME1L1P1, IGHVII-30-1, RP11-408E5.4, AIFM1P1, HFM1, MRPS16P1, RPL36P20, IST1,
RP11-386B1.1, DKKL1P1, MED23, ZNF420, AC000077.2, RP11-193I22.2, PLRG1, RP11-184B22.2, WDR95P, PABPC1P6, ZNF770, ACTR8, ACTG1P1, CCNT1, SLC39A6, EXOC5, ATF2, PABPC1P13, RP11-533F5.2, RPSAP9, RP11-1084J3.3, AKR1C8, ZNF792, OR13A1, RP11-301M17.1,
PIKFYVE, M1AP, OTOP1, IFT70A, SPIN1, FOXE3, FAM220A, WDR47, LMBRD2, MTNAP1, RPS17P11, RPS20P15, RPS15AP36, CSDE1, G3BP2, CHIC1, HLA-DPA2, RPL7AP28, RP11-477E3.2, CTD-2666L21.1, SUMO2P19, FRG2IP, TAPT1, KLHL12, CAND1,
USPL1, ATP6V1A, ELMOD2, LYSMD3, OR4A49P, TAFA4, BBS12, C5orf47, ZNF510, MSL2, CDRT15P10, RP11-777F6.3, THAP9, FAM169A, GTF2A1, KHDC1L, KLHL2, CRKL, SCAMP1, ZNF852, STX17, ABHD6, RP11-215A19.2, ZNF879, ASB7,
EXOC2, BTBD10, RCC2P7, AK3P3, KPNA3, YIPF7, RNF14, RP11-18M17.1, HSDL1, CATSPERE, BPIFC, DNAJB14, MSANTD4, BTRC, MIX23P2, FDPSP5, AC013399.3, RAD17, LDAH, CAB39L, TXNRD3, SPAST, ZNF227, ANKRD46, FIG4,
C2orf69P2, ATP6V0E1P1, CAPN7, HIPK4, ENO1P1, ZNF678, ZNF155, KRT8P34, PAFAH1B1, ZKSCAN2, CAMK2D, MFAP3, AC011933.2, RPL7P52, ZBTB6, ZNF24, INTS2, ZNF596, ZNF569, YTHDF3, CH17-164J11.1, HBS1L, ZBTB41, GABRG2, HMGCR,
AOX3P, GXYLT1, CCNT2P1, BBS10, KBTBD6, MFSD8, ZNF709, NIPA2P4, HPR, MYEF2, HNRNPC, ZDHHC17, TVP23C-CDRT4, GOPC, ZBTB33, ZNF260, PPP4R3B, HSP90AA5P, PRRC1, PCDHA6, RP11-111K18.1, HMG20A, MIOS, ZFP30, DCUN1D4,
IGLV7-46, PRMT9, CAPN13, OTULINL, TAF1B, ZFYVE9, HERPUD2, TMTC3, MARK2P9, OBI1, MID2, WDR48, HCFC2, ZNF45, B4GALT6, CSNK1G2P1, LIG4, SECISBP2L, LCORL, PJA2, CASD1, CCDC117, ZNF132, TTC12, RIMOC1,
ZDHHC21, PAQR3, NUP133, POLR2B, RP11-104G3.7, ZNF502, ZNF627, UBFD1, ZNF214, ZNF181, ZSCAN23, POT1, WSB2, SPOPL, KIDINS220, METTL14, TMEM170B, COPB2, HEXB, ZDHHC22, KICS2, ELP1, CDKL2, FDPSP1, SLC35D1,
ZNF81, CANX, NUFIP2, DMXL1, RAB6C-AS1, GPBP1L1, PCMTD2, RP11-835E18.4, MANEA, TNPO1, GRSF1, ATP2C1, ZNF658B, GABPA, TRUB1, PPP4R2, IGIP, SLC31A1, PUM2, SMAD4, CPNE3, APPL1, ZSCAN20, CASP12, PM20D2,
CTC-459F4.7, ATP7A, RP11-1166P10.6, ANKMY2, FASTKD5, SPART, ZNF112, TRAPPC8, SAMD8, DCLRE1A, CH17-248H7.3, C5orf15, TNKS2, FYTTD1, ATE1, CBX3P3, RAP2A, ALG10B, RP11-119D9.4, ZFP62, PLEKHB2, IFT70B, GNS, LONRF1, TMX2P1

Transcription factor: ZNF607 (zinc finger protein 607)
